Organism: Homo sapiens
Source: ChEA3 tissue library, innate immunity
Content: genes co-expressed with the factor in samples of this tissue

Co-expressed genes (300):
OR4D1 SLC2A7 RPL30P13 OR52V1P LRRC34P2 RP11-320J16.1 UGT2B10 SEPTIN7P4 CIR1P3 GHRHR OR8G1 IGLV1-62 DUX4L32 DUX4L47 CTA-292E10.7 RP11-460N20.3 OR2T34 AC005189.6 RP11-402G3.6 TJP3 KRT43P RP11-162A12.3 RBPJP5 RBPJP7 HMGB3P1
PRPH2 RP1-228H13.2 NIFKP1 LSP1P1 KRTAP3-1 SPDYE19P TSHR BANF1P2 SLC5A4 IL1RAPL2 RP1-102G20.4 AC069154.4 RPL21P103 ETF1P1 NUPR2 RP11-807C20.2 RP11-529F4.1 AC007283.4 RBM46 RP3-418A9.3 RPL23AP51 CNN2P9 RPSAP37 KCNH7 ITPKA
RPL5P15 AC138645.2 RP11-263K19.8 UGT2B11 RPL23AP71 OTOG HCRTR2 RP13-210D15.8 RPL23AP52 RP11-94D20.1 NAT9 PTMAP3 HNRNPCP8 ATP6V1E2 CATSPERQ FAR2P4 C1QTNF7 AC074141.1 OR4A49P GOLGA6C RP11-460N20.4 RPS2P1 EEF1GP4 RCC2P4 HNRNPMP1
ZNF143 AC006026.1 NUDT13 AC133644.3 AC118758.1 ALOXE3 HFM1 RP11-240B13.2 GRK1 RP11-378J18.10 INTS4 DYDC2 CACNA2D3 RP11-949J7.8 ZFP41 RP11-393I2.2 SFTA3 GCNT7 ZNF155 BTBD10P1 GS1-124K5.10 CTA-963H5.5 HSPA8P15 SLC25A6P2 RP11-76H14.2
SCGB2B2 THAP9 GOT2P3 C17orf100 RP11-475E11.2 CTD-2022H16.3 SLC44A4 VN1R81P RP11-191A15.1 ZNF93 HSD17B8 ZNF577 FERP1 MCM9 PLEKHA3P1 ZSCAN20 AL355480.3 GJD4 UBE2FP1 RPL5P6 YWHAQP6 MRPS9 LLFOS-48D6.2 ARFIP2 RPL29P7
GATB TACO1 CTB-1048E9.7 ZNF649 RP11-368M16.3 AC087650.1 RP11-335G20.7 AC007238.1 RP11-256K7.1 RARRES2P1 POLRMTP1 RP11-288K12.1 AC066615.1 KRT18P59 AC010412.1 AC022405.1 CCDC144CP SYNPR RP11-307O1.1 GAPDHP39 AKR1B10 GNRH1 AC016734.2 MTND5P14 RP1-168P16.3
FAM156A ANXA9 MRI1 RPSAP69 ASGR2 RP11-203I2.2 AL358852.1 SPICE1 POGLUT2 RP11-472I20.5 ZNF346 CCDC157 MYL10 SPACDR OR2T3 CYLC2 CLPS AC079325.6 RP11-24M17.5 AL590235.1 TYW2 RP11-289K10.1 TMCO2 MRPS31P4 SUB1P1
RPL21P8 PIGH Z98941.1 RPL7AP31 TRAF3IP3 RPL7P51 KLKP1 TPRX1 ODAD3 MUSTN1 RP11-104G3.7 CTD-2554C21.1 RP11-5N19.3 RPL3P12 RP11-701I24.1 BAAT KIAA1210 EFTUD2 RP5-1061H20.3 ATP5PBP1 NDE1P2 FANCF TMEM187 RP11-382A20.1 SRP68
RPL7AP10 LA16C-17H1.3 KYAT3 VCF2 RP11-730A19.5 AC022210.2 BLTP3B H3P44 RPL7AP11 MTND4P14 PHC1P1 SPDYE7P RP11-467J12.4 GAPDHP64 FBXO43 KBTBD4 PPP1R42 BMS1P8 RP11-396M11.1 RPS19P3 PDSS1P1 HACD1 RP11-597G23.1 MTFR1L RP11-366M4.15
RSPRY1 GS1-124K5.12 RPL5P9 HEXIM2 B3GALNT2 CFAP157 RP11-192C21.1 VPS35L RP11-274B21.13 RP11-271K11.5 WFDC8 RNF212 FBXO42 AC007881.4 GLYAT MYNN RPS26P21 H3C4 ZNF34 RP3-507I15.1 TMEM260 CCNJL TMC3 RPL7AP8 KB-226F1.4
RPL5P24 ZNF35 RP11-26H16.1 DHX35 CCT6A3P AL355480.4 ENDOG RP11-544M22.13 DCAF11 CWF19L1 HNRNPA1P63 ZNF836 AC023491.2 RP13-130D24.1 DAPL1 RPL7AP6 SCART1 RPL5P22 SERPINB11 DNAJC5G MED17 AC004453.8 GNMT ERVFRD-1 CNFN
FRG1DP EPHA1 RP11-274B21.12 CNBD1 CCNYL2 SMG1P2 TCAM1P NPC1L1 DUX4L46 BRDT LANCL2 SPNS3 CYSLTR1 POTEG TESK2 RP11-104G3.2 HYAL4 RPL29P33 PTCHD3P1 RP11-178C3.6 MARS2 CELA2A MICAL2 ATIC AB019441.29

Transcription factor: ZNF77 (zinc finger protein 77)
